Negative Regulation of Potassium Ion Transport (GO:0043267)
Homo sapiens, Enrichr library GO Biological Process 2026

Set type: genes annotated to a Gene Ontology biological process
Resource: http://www.geneontology.org/

Genes (10):
- ACTN2 (actinin alpha 2)
- BIN1 (bridging integrator 1)
- CASQ2 (calsequestrin 2)
- CAV1 (caveolin 1)
- CAV3 (caveolin 3)
- KCNE5 (potassium voltage-gated channel subfamily E regulatory subunit 5)
- KCNH2 (potassium voltage-gated channel subfamily H member 2)
- NEDD4L (NEDD4 like E3 ubiquitin protein ligase)
- NOS1 (nitric oxide synthase 1)
- PTK2B (protein tyrosine kinase 2 beta)
